Organism: Homo sapiens
Source: miEAA, miRPathDB Reactome mature

microRNAs (3):
hsa-miR-206 hsa-miR-24-3p hsa-miR-4765

microRNA set: ATF4 activates genes in response to endoplasmic reticulum stress
